Organism: Sus scrofa
Source: Gene Ontology annotations
Aspect: biological process
Evidence codes: IEA electronic annotation

Genes annotated directly (1):
- DUSP6 (dual specificity phosphatase 6): involved in, IEA

Further genes annotated to more specific terms (3):
ATM, STOX1, ATG5

GO term: response to nitrosative stress
Any process that results in a change in state or activity of a cell or an organism (in terms of movement, secretion, enzyme production, gene expression, etc.) as a result of a nitrosative stress stimulus. Nitrosative stress is a state often resulting from exposure to high levels of nitric oxide (NO) or the highly reactive oxidant peroxynitrite, which is produced following interaction of NO with superoxide anions.
Identifier: GO:0051409
Parent terms: is a response to stress
Child terms with annotated genes: cellular response to nitrosative stress (3)
